Organism: Homo sapiens
Source: Human Phenotype Ontology gene annotations

Genes with this phenotype in their diseases (33):
- FAAP100 (FA core complex associated protein 100): Fanconi anemia complementation group X (OMIM:621258, 2/2)
- FGF16 (fibroblast growth factor 16): syndactyly type 8 (OMIM:309630, 1/2)
- PRKD1 (protein kinase D1): congenital heart defects and ectodermal dysplasia (OMIM:617364, 1/3)
- RPL10 (ribosomal protein L10): intellectual developmental disorder, X-linked, syndromic 35 (OMIM:300998, 2/3)
- NECTIN4 (nectin cell adhesion molecule 4): ectodermal dysplasia-syndactyly syndrome 1 (OMIM:613573, 6/6)
- TRRAP (transformation/transcription domain associated protein): developmental delay with or without dysmorphic facies and autism (OMIM:618454, 2/24)
- IQCE (IQ motif containing E): polydactyly, postaxial, type a7 (OMIM:617642, 1/4)
- CACNA1C (calcium voltage-gated channel subunit alpha1 C): neurodevelopmental disorder with hypotonia, language delay, and skeletal defects with or without seizures (OMIM:620029, 1/1)
- CAMTA1 (calmodulin binding transcription activator 1): cerebellar dysfunction with variable cognitive and behavioral abnormalities (OMIM:614756, 1/3)
- CILK1 (ciliogenesis associated kinase 1): Cranioectodermal dysplasia 6 (OMIM:621337, 1/5)
- SLC13A1 (solute carrier family 13 member 1): hyposulfatemia with skeletal dysplasia (OMIM:621654, 1/1)
- HOXD13 (homeobox D13): syndactyly type 5 (OMIM:186300, 14/17)
- MECP2 (methyl-CpG binding protein 2): intellectual developmental disorder, X-linked, syndromic, Lubs type (OMIM:300260, 1/7)
- SMOC1 (SPARC related modular calcium binding 1): microphthalmia with limb anomalies (OMIM:206920, 2/4)
- TP63 (tumor protein p63): Rapp-Hodgkin syndrome (OMIM:129400, 1/1)
- ZRSR2 (zinc finger CCCH-type, RNA binding motif and serine/arginine rich 2): orofaciodigital syndrome 21 (OMIM:301132, 1/1)
- RNU5B-1 (RNA, U5B small nuclear 1): neurodevelopmental disorder with seizures and joint laxity (OMIM:621302, 1/1)
- EBF3 (EBF transcription factor 3): Distal deletion 10q syndrome (ORPHA:96148, occasional)
- TBC1D32 (TBC1 domain family member 32): Alsahan-Harris syndrome (OMIM:621307, 1/7)
- MCTP2 (multiple C2 and transmembrane domain containing 2): Distal deletion 15q syndrome (ORPHA:1596, frequent)
- FEM1B (fem-1 homolog B): neurodevelopmental disorder with behavioral, ear, and skeletal abnormalities (OMIM:621263, 1/5)
- SC5D (sterol-C5-desaturase): lathosterolosis (OMIM:607330, 1/3)
- DEAF1 (DEAF1 transcription factor): intellectual disability, autosomal dominant 24 (OMIM:615828, 2/4)
- TM2D3 (TM2 domain containing 3): neurocardiorenal malformation syndrome (OMIM:621379, 2/2)
- SCARF2 (scavenger receptor class F member 2): van den Ende-Gupta syndrome (OMIM:600920, 4/4)
- CRNKL1 (crooked neck pre-mRNA splicing factor 1): progressive microcephaly with simplified gyral pattern and cerebellar hypoplasia (OMIM:621436, 1/1)
- MAU2 (MAU2 sister chromatid cohesion factor): Cornelia de Lange syndrome 7 (OMIM:621570, 1/1)
- GTF3C3 (general transcription factor IIIC subunit 3): neurodevelopmental disorder with dysmorphic facies, brain anomalies, and seizures (OMIM:621201, 1/1)
- BCOR (BCL6 corepressor): microphthalmia, syndromic 2 (OMIM:300166, 1/3)
- HYAL2 (hyaluronidase 2): Muggenthaler-Chowdhury-Chioza syndrome (OMIM:621063, 1/1)
- GABRA3 (gamma-aminobutyric acid type A receptor subunit alpha3): epilepsy, X-linked 2, with or without impaired intellectual development and dysmorphic features (OMIM:301091, 1/15)
- ATP9A (ATPase phospholipid transporting 9A): neurodevelopmental disorder with poor growth and behavioral abnormalities (OMIM:620242, 2/3)
- DHCR7 (7-dehydrocholesterol reductase): Smith-Lemli-Opitz syndrome (OMIM:270400, 2/2)

Phenotype: 2-3 toe cutaneous syndactyly
Identifier: HP:0005709
Synonyms: Complete cutaneous syndactyly of second and third toes; Cutaneous 2,3 toe syndactyly; Cutaneous syndactyly of second and third toes; Webbed skin of 2nd-3rd toes
Parent terms: is a Cutaneous syndactyly of toes
